Organism: Homo sapiens
Source: ChEA3 tissue library, lymphatic
Content: genes co-expressed with the factor in samples of this tissue

Co-expressed genes (300):
STAT5B ASXL2 GPR155 SIN3A MBP MSL2 NR2C2 CREBRF ELF1 PCGF5 ETS1 CNOT6L PPTC7 IKZF1 CDC42SE2 CHST11 RBM43 KAT6A MAP3K2 GNA13 CBL FBXL20 EPB41 PHC3 CCNT1
FOXO1 FYB1 WAPL P2RY10 SMCR8 FOXJ2 KLF7 CSF2RA PCF11 KDM3A PIAS1 CD5 PAQR8 NCOA1 SLFN5 PCNX2 SNX27 BICRAL PIKFYVE TRAV29DV5 CEP120 ZBTB24 TAB2 SETD2 CEP350
TRAV23DV6 ZBTB4 AFTPH DDX18 TP53BP2 ZNF264 TBC1D15 CDKN1B PUM2 HS3ST3B1 PPP2R5C ICE1 RBM33 NIN CCDC93 WIPF1 DOCK11 GATAD2B TRAV12-1 TRAV36DV7 RPL5 SSH2 ATXN7L1 JHY ATXN1
SLC12A6 DUSP16 DDI2 SP1 ZNF14 TRABD2A CD28 PTPRC SCAF8 PABPC1 FGF9 ZBTB25 TRBV7-1 TXLNG AGO3 POGZ RC3H1 MAGOH2P RFFL BRWD3 ELK4 RNF38 SELL RCOR1 CLIP4
TNFSF8 TRAV12-3 PIK3R1 ATXN7 KMT2A ZNF319 AAK1 GPBP1 ETV6 USP24 CCSER2 KPNA4 IQGAP2 SEMA4D HELB KANSL1 EDAR HECA KLF13 SMAD3 WDR82 PPP4R3A APAF1 CTD-2007N20.1 PHF3
NFATC2 DCP2 ESYT2 SERPINB2 NELL2 YY1AP1 SOS2 MXI1 NDST2 RSBN1 CCDC66 CXCL5 TRAV39 DNAJC21 KIAA0232 KMT2E AFF1 PHF12 TRBV24-1 ZBTB11 HIVEP1 ARID5B STAT5A ABCC1 ABCD2
RNF19A CHD2 PM20D2 CCNI ZDHHC2 ZBTB44 RPL39P28 IGKV3-7 ZC3HAV1 MPHOSPH8 ZHX2 ITK LITAF PRRC2C STX11 RBSN PDE3B KCNA3 SMCHD1 BIRC3 TMEM170A TRAV26-1 CXCR4 SLC25A53 RSF1
BAZ1B NIPBL CUL3 CXCL3 EPC2 BBX SESN3 DHX36 EDEM1 IGHV3-36 ITPKB CAB39 REL OXSR1 EEIG2 BAZ1A TRAV38-1 ANKHD1 PRKX ZNF208 BPTF PRDM2 USP42 LEMD3 MED13
TRAV19 MAN1C1 CTCF PNRC1 MECP2 GPRIN3 DDX6 CCR4 BACH2 TRAJ25 EPCIP TRAT1 RAB21 EZR DAPP1 ZNF675 ANKUB1 IGLV5-37 RNF24 BAZ2A TBL1X PIK3CA HIPK1 CYLD KDM7A
AC024060.1 TPT1 MARF1 CD3G HIVEP2 UBASH3A FAM117A RUNX1 ZNF430 CLASP1 ATP1A3 IGLV2-5 CRLF3 TRAV38-2DV8 CMTM7 KDM2A TET2 FNBP1 RFX7 UBXN7 TRAV10 PIP4K2A TCP11L2 SEC24B N4BP1
IGLV3-10 HPCAL4 PAG1 GIGYF2 CTD-2207O23.3 TRAPPC10 GPR183 HMGN1P2 CSNK2A2 PITPNC1 CTD-2017C7.3 SARAF ZNF8 BEST1 PJA2 CTD-2370N5.3 UBL3 KHNYN CRKL PPM1B CCR7 ZNF708 CH17-260O16.1 POU2F1 MAPK13
EIF4E3 WNK1 LY9 GOLGA5P1 BRAF RBM27 PHF20 ADA2 FAM13B TRAV14DV4 TNKS2 PAFAH1B1 WHAMM NUP153 UTP14C ZC3H7A TTC9 SPMIP4 ZNF483 CCDC186 WDR44 AC010733.5 SLAIN1 PRPS1P2 CNST

Transcription factor: NR3C1 (nuclear receptor subfamily 3 group C member 1)
